Insulinoma, malignant
Homo sapiens, DisGeNET, all sources

UMLS: C0334281
Class: Neoplastic Process

Score below 0.1, mostly text-mined (6):
- CDKN2A (cyclin dependent kinase inhibitor 2A)
- INS (insulin)
- EPCAM (epithelial cell adhesion molecule)
- MEN1 (menin 1)
- MRC1 (mannose receptor C-type 1)
- SST (somatostatin)
